# PRRX2 (paired related homeobox 2)

Organism: Homo sapiens
Source: ChEA3 tissue library, skin
Content: genes co-expressed with the factor in samples of this tissue

Co-expressed genes (300):
LOXL1, THY1, MRGPRF, IGFBP4, EFEMP2, MXRA8, VASN, TWIST2, MYL9, NFASC, CD248, PODN, PTGIS, FBLN5, ADAM33, ENG, ADGRA2, NFATC4, PCOLCE, MRC2, CREB3L1, CEMIP, TGFB1I1, CNTNAP1, ZCCHC24,
RCN3, PHETA2, COL1A1, ADGRD1, CERCAM, LMOD1, GGTLC4P, RTL8C, COL6A2, KANK2, COL6A1, C1R, FBLN2, SOD3, TRIOBP, ADRA2A, ELN, RBPMS, TBX4, ZYX, ALPK2, ISLR, NUMBL, ADAMTS2, SYDE1,
TWIST1, EMILIN1, EHD2, CSF1, CLIP3, EVA1B, NHERF2, COL1A2, S100A4, DRAM1, PTX3, OAF, NID2, RECK, CD99, CPZ, LOX, EMILIN2, CYB5R3, LAMB2, ADM, LAYN, FAM20C, CAVIN1, LMCD1,
SSC5D, COPZ2, CALHM2, TRIM8, PDLIM7, PIP5K1C, LAMA4, GJD3, TPM2, SELENOM, FOXF2, TMEM200B, PDZRN3, PXDC1, PALM, JDP2, PLPPR2, GREM2, MYO1C, MASP1, HIC1, AEBP1, TMEM119, SMPD1, ALDH3B1,
A4GALT, PLIN3, PARVA, DMPK, TMEM47, P3H3, ARHGEF25, AC234582.2, SPEG, CXCL6, ATP6V0CP3, RIPOR3, OLFML3, CDH11, EGFL6, SH2D4A, FKBP10, SECTM1, ST6GALNAC6, PEA15, PXDN, IL1R1, TP53I11, LBH, S1PR3,
SERPINH1, CXCL12, SLC1A7, RAB3IL1, TAGLN, FLNC, PRAF2, PDGFRB, IGFBP3, LIMS2, MAN2B2, PODNL1, CLMP, MMP2, CUEDC1, SLC39A13, CTIF, SVEP1, IRAG1, GRK5, PLPP3, FLOT1, ZBTB47, CAVIN3, CCDC92,
HSPB7, OSBPL5, COL16A1, TCEAL3, C1S, CXXC5, BRI3, TSPAN4, ANPEP, BIN1, SULF1, B3GNT9, SLIT3, LRP1, CKAP4, CLEC11A, BACE1, MXRA7, KIRREL3, GPR176, HHIPL1, HSPB6, VSTM4, PDE4A, MAP1A,
FBN1, TNFSF12, ABL1, VSIR, TNC, PF4V1, GLIS2, PLXND1, NUCB1, VKORC1, TCIRG1, COLEC12, MGLL, ANXA6, NID1, PDGFRA, TNS2, FBLN1, TFE3, C1RL, POM121L1P, LGALS1, MLLT1, C1QTNF5, PARP3,
BGN, LTBP2, FMOD, OSR2, FUCA2, CCBE1, POFUT2, CD151, SORBS3, STC2, KIF7, PLOD1, SYNC, PLAC9, SCARF2, ATP8B2, MAGED1, NFIX, RABAC1, COL5A1, COL12A1, CRLF1, MOXD1, RIN3, SPOCD1,
MEIS3, RP11-114M1.3, CNN1, PALM2AKAP2, FBXL7, CACNA1C, LRP3, GREM1, CAPZB, CLEC3B, KAZALD1, SYT11, MSRB3, DAP, CAPN5, ITGA5, BDKRB2, EMP3, FBN2, ZFAND3, DENND5A, NTN1, SLC2A10, MAPK3, MTSS2,
GPSM1, ILK, AC090094.1, VAMP5, GINM1, TNFRSF1A, CCDC80, MARCHF4, SNED1, RGMB, PKN1, IGFBP6, PLEKHA4, SDF4, CDIPT, THBS2, TRNP1, PNMA8B, LY6E, ACVRL1, TRAM2, FERMT2, RSPO3, F10, C14orf132,
LMF2, NATD1, CCDC102A, MAP2K3, MYADM, FGFR1, ACE, NFIC, RP11-231C18.3, DKK3, FSTL1, P3H1, STING1, PDIA5, SIX5, FKBP9, SHFL, HOXA11, NRSN2, PAM, C11orf24, PDLIM2, PTK7, COL8A2, P3H4
